Gene set: GOBP_RESPONSE_TO_MACROPHAGE_COLONY_STIMULATING_FACTOR
Species: Homo sapiens
Database: MSigDB 2026.2.Hs, GO biological process
Description: response to macrophage colony-stimulating factor
Exact source: GO:0036005

Members (17):
ALPL, BGLAP, CSF1, CSF1R, DCSTAMP, FER, IL34, MST1R, PDE1B, PDE2A, PTPN2, SPP1, STAP1, TLR2, TLR4, TNF, TREM2
